(R,R)-butanediol dehydrogenase activity
Candida albicans SC5314, Gene Ontology annotations

Catalysis of the reversible reaction: (R,R)-butane-2,3-diol + NAD+ = (R)-acetoin + NADH + H+.

Identifier: GO:0000721
Parent terms: is a oxidoreductase activity, acting on the CH-OH group of donors, NAD or NADP as acceptor
Aspect: molecular function
Evidence codes: IBA biological aspect of ancestor

Genes annotated directly (2):
- IFE1 (putative dehydrogenase): enables, IBA
- IFE2 (Ife2p): enables, IBA
